Organism: Xenopus laevis
Source: Alliance of Genome Resources disease annotations
Evidence codes: IEA electronic annotation

Associated genes (2):
- snca.S (synuclein alpha S homeolog): implicated via orthology, IEA based on SNCA (Hsa)
- snca.L (synuclein alpha L homeolog): implicated via orthology, IEA based on SNCA (Hsa)

Further genes annotated to more specific terms (231):
a2m.S, abl1.L, abl1.S, ache.L, ache.S, adh1c.L, adh1c.S, afdn.L, afdn.S, agtr1.L, agtr1.S, akt1.L, akt1.S, ambra1.L, ambra1.S, anxa5.L, anxa5.S, apaf1.L, apoa1.L, apoa1.S, apoe.L, apoe.S, app.L, app.S, aptx.L,
atm.L, atp2b3.L, atp2b3.S, atxn1.L, atxn1.S, atxn2.L, atxn2.S, atxn3.L, atxn3.S, atxn7.L, atxn7.S, b2m.L, b2m.S, bdnf.L, bdnf.S, casp3.2.L, casp3.2.S, casp3.L, casp9.S, cast.L, cast.S, cck.L, cck.S, chrnb3.L, chrnb3.S,
coq2.L, creb1.L, creb1.S, crh.L, crh.S, crp.2.L, crp.2.S, crp.4.L, crp.L, cyp1a1.L, cyp1a1.S, dbh.L, dbh.S, ddc.L, ddc.S, dnajc13.L, dnajc13.S, dnajc6.L, dnajc6.S, drd5.L, drd5.S, egf.L, egfr.L, egfr.S, eif2ak2.L,
eif4g1.L, eif4g1.S, en1.L, en1.S, ephx1.L, ephx1.S, ephx2.L, epo.L, epo.S, erbb2.L, erbb2.S, esr2.L, fas.S, faslg.L, faslg.S, fbxo7.L, fbxo7.S, gdf5.L, gdf5.S, gdnf.L, gdnf.S, gigyf2.L, gigyf2.S, gpr37.L, gpr37.S,
grk5.L, grk5.S, grk6.L, grk6.S, grn.L, gstm1.S, gsto1.L, gsto1.S, gsto2.L, gstp1.L, gstt1.L, hmgcr.L, hmgcr.S, hmox1.L, hmox1.S, hnmt.L, hnmt.S, hspa8.L, hspa9.L, hspa9.S, htra2.S, htt.L, htt.S, igf1r.L, igf1r.S,
igf2.L, igf2.S, il1b.L, il1b.S, lpcat1.S, lrrk2.L, maob.L, maob.S, mapk1.L, mapk1.S, mapt.L, mapt.S, mtfp1.L, mtrr.L, ndufa13.L, ndufb8.L, ndufb8.S, ndufv2.L, nedd8.L, nedd8.S, nefl.L, nefl.S, ngfr.L, ngfr.S, nos1.L,
nos1.S, nr4a2.L, nr4a2.S, nup62.L, ogg1.L, park7.L, park7.S, parp1.L, pde10a.L, pde10a.S, phactr2.L, phactr2.S, pla2g6.L, pla2g6.S, polg.L, ppargc1a.L, ppargc1a.S, ppp2ca.S, psap.L, psap.S, ptgis.L, ptpa.L, ptpa.S, rab32.L, rab32.S,
rab39b.L, rab39b.S, sdha.L, sdha.S, septin4.L, serpinf1.L, sh3gl2.L, sh3gl2.S, slc11a2.L, slc11a2.S, slc18a2.L, slc18a2.S, slc1a1.L, slc1a1.S, slc6a3.S, slc6a6.L, slc6a6.S, sncaip.L, sncaip.S, sncb.L, sncb.S, sncg.L, sncg.S, sod1.L, sod1.S,
srrm2.L, srrm2.S, synj1.L, synj1.S, tardbp.L, tardbp.S, tbp.L, tbp.S, tcn2.L, tcn2.S, tfam.L, tfam.S, th.L, th.S, tmem230.L, tmem230.S, trpm7.L, trpm7.S, uchl1.L, uchl1.S, uqcrc1.L, vac14.L, vdac1.L, vdac1.S, vdr.L,
vdr.S, vip.L, vip.S, vps13c.L, vps35.L, vps35.S

Disease: synucleinopathy
A neurodegenerative disease that is characterized by the abnormal accumulation of aggregates of alpha-synuclein protein in neurons, nerve fibres or glial cells.
Identifier: DOID:0050890
Synonyms: alpha synucleinopathies; alpha-synucleinopathy; alpha synuclein pathologies; alpha synuclein pathology; a-synucleinopathies; a-synucleinopathy
Parent terms: is a neurodegenerative disease; is a Proteostasis Deficiencies
Child terms with annotated genes: Parkinson's disease (215); multiple system atrophy (27)
